Phenotype: oxidative stress resistance: normal
Species: Nakaseomyces glabratus CBS 138
Database: Candida Genome Database phenotype annotations
Description: The level of resistance to oxidative stress.
Child terms with annotated genes: oxidative stress resistance: normal (hydrogen peroxide) (1)

Genes whose perturbation gives this phenotype (2):
- TRR1 (thioredoxin-disulfide reductase TRR1): null, haploid, classical genetics, wild-type growth on hydrogen peroxide PMID:37105080
- TRX3 (Trx3p): null, haploid, classical genetics, wild-type growth on hydrogen peroxide PMID:37105080

Further genes annotated to more specific terms (1):
EPA2
